# GO0042462 eye photoreceptor cell development

Organism: Rattus norvegicus
Source: miEAA, miRWalk GO mature

microRNAs (1):
rno-let-7d-5p
